RFX2 (regulatory factor X2)
Homo sapiens, ChEA3 tissue library, ovary

Content: genes co-expressed with the factor in samples of this tissue

Co-expressed genes (300):
TBC1D4 DNAH1 PPP2R2B AL138479.3 BACH2 KRTAP3-3 KRTAP16-1 KASH5 KRTAP3-2 MC3R RP11-702F3.2 MTATP6P7 C11orf24 SMO POU5F1P4 GPHB5 RP11-485B17.9 RP11-822E23.5 RTL8A MYLK4 CTBP2 ST6GALNAC2P1 NBL1 FP325331.1 AKAP8
ZNF423 HM190170.1 RP11-330H6.5 CICP26 LMTK2 TIMD4 GGTLC2 ANO8 AC009948.7 OR51S1 RP11-165N19.2 CTC-281F24.3 RP11-414C16.1 MARCHF3 TOB2 HSPB6 RP13-150K15.1 CAMK2N1 TMEM204 SALL4P5 ZNF276 PHETA1 DENND2C NPAP1P6 EVPL
POM121C PLIN5 TMEM145 GS1-388B5.1 CCDC7 ARRB2 KLHL8 RNF7P1 CALM2P2 BAGE2 CARINH LASP1NB GATA1 NCKAP1L MAPK10 ANO9 EN2 CTC-518B2.8 VSTM2A TIMM29 TAF6 C1QTNF5 DUX4 APBB3 ADRB3
CLASRP AQP6 IFFO2 BTNL9 ANGPTL2 DOK4 GRAMD1C AP000349.1 AP000349.2 SGCA CEP170B GJA1P1 ANKLE1 ARIH1 C9orf50 RPS6KA5 GPAA1P2 RP11-40A7.2 IGF2 RP11-313E19.1 TUBBP2 ZFYVE28 RP11-192C21.1 UTP3 MFAP3
DPRXP6 FAM167A DPYSL5 RP11-342F17.1 KRT18P62 TSHZ1 WNT2B UBE3B DGKB MRPL53 RP1-292B18.1 SUMO2P6 JAKMIP2 PYCARD MROH7-TTC4 ANKLE2 LIMD1 AC083862.6 DGKA EIF1AY CTSD RP11-822E23.6 RP1-99E18.2 ESRP2 FAM180B
SSC5D MARCHF2 TNFRSF1B CDH8 ABC13-47488600E17.1 HLA-H JOSD2 FAM185A AC005077.7 SCB-64M4.1 EIF4ENIF1 DNAI4 ESPNP DOK6 SEPTIN3 LHFPL5 INPP5D RSRP1 MRPL57 SPOPL NLGN3 ENO3 STAG3L2 SLC30A1 PPP1R1C
RP11-540B6.2 HTR1DP1 EPN2 STRN4 KLHL32 CYP4A22 AGRP RBM47 RP11-548K12.6 IGLON5 MAP2K7 KLHL34 CMIP BNIP3P28 BRPF1 GGT8P GAPDHP53 GAPDHP52 SF1 DLEU1 SHOX2 PSEN2 PRKAG3 SLC7A5P2 FEZF1
TYK2 EVPLL ASS1P10 RP11-60C6.8 RP11-576N17.3 ERVW-2 RP11-748L13.2 DNM1P28 RP11-481A20.8 RP11-615I2.3 RP11-615J4.4 RP11-270M14.1 EXOSC6 SLC5A11 RP11-81A1.3 LEMD2 AC098614.2 PRAMEF32P LPO SIGLEC6 RP1-283E3.4 RP11-690I21.1 RP11-872D17.8 RP11-93H10.1 RP11-48L13.1
CLEC16A GS1-542M4.3 WIZP1 GLULP5 P2RY11 VDAC1P4 CEACAMP4 NUCLEOLINP2 PCDHA8 ACP5 SPIDR RP11-602M11.4 KLHL30 RP4-666O22.3 CD46P1 ABO MYCBPAP LETM1 OR11I1P RP11-335E14.1 CCNJP1 RP11-344P13.3 SPDYE12 RP4-734P14.4 OR13A1
RLIMP2 CTC-344H19.6 MDC1 WASH5P PARN AC116050.1 RP11-32B5.2 MAP1LC3P XYLB TGIF1P1 MAGEA13P SYS1-DBNDD2 RP11-112J1.3 SIGLEC14 RBM22P4 PRR30 HSPD1P5 HSPB1 CDNF RPL14P5 ADAM3B ZDHHC4P1 SDC4P RP11-162A12.3 ACTG1P17
YY1P1 RP11-88L20.1 REXO1L3P MAGEB6 RP11-700P18.2 CTD-3105H18.16 FBXO46 VPS35P1 CHST12 CDK5 STIMATE-MUSTN1 FUT5 EPB41L3 CTD-2192J16.24 SLC35C1 RPS2P4 RP11-497H16.8 SHMT1P1 RP3-355L5.3 RPS2P45 MRGPRD AC125238.2 RP11-473P24.2 NECAB1 RP11-400G3.5
MTCO1P46 RPS12P27 CH17-12M21.1 TMEM40 RPL29P3 RP4-614O4.11 RPL21P41 RCC2P3 RBMXL2 RP4-816N1.8 DHODH MICD DTX2P1 SPATA31E3P BPIFB9P TRAV40 OR2A3P EXOC3L4 MST1 HMGN2P28 PSMC1P7 ANAPC2 VEGFA PCDHA10 ADAT2
